Organism: Rattus norvegicus
Source: Alliance of Genome Resources disease annotations
Evidence codes: IEA electronic annotation

Associated genes (1):
- Cdkn2b (cyclin-dependent kinase inhibitor 2B): implicated via orthology, IEA based on CDKN2B (Hsa)

Disease: erythema infectiosum
A viral exanthem that has material basis in Human parvovirus B19 (Erythroparvovirus primate1).
Identifier: DOID:8743
Synonyms: Fifth Disease
Parent terms: is a viral exanthem; is a Parvoviridae Infections; is a Erythema
